Relapsing Fever
Homo sapiens, Harmonizome dataset DisGeNET Gene-Disease Associations

A primary bacterial infectious disease that results_in infection, has_material_basis_in Borrelia, which is transmitted_by tick or transmitted_by body louse. (Human Disease Ontology, DOID_13034)

Link: https://www.disgenet.org/browser/0/1/0/C0035021
Set type: disease
Association: gene-disease associations curated from genetic association studies
Measurement: genetic association by data aggregation from genome-wide association and other genetic association studies

Genes (47):
- ADA2 (adenosine deaminase 2)
- BCAP31 (B cell receptor associated protein 31)
- CFH (complement factor H)
- CPVL (carboxypeptidase vitellogenic like)
- CRLF1 (cytokine receptor like factor 1)
- CRP (C-reactive protein)
- CXCL8 (C-X-C motif chemokine ligand 8)
- CYP11B2 (cytochrome P450 family 11 subfamily B member 2)
- CYP21A2 (cytochrome P450 family 21 subfamily A member 2)
- ELANE (elastase, neutrophil expressed)
- ELP1 (elongator acetyltransferase complex subunit 1)
- GALC (galactosylceramidase)
- GCH1 (GTP cyclohydrolase 1)
- HSPD1 (heat shock protein family D (Hsp60) member 1)
- IBA57 (iron-sulfur cluster assembly factor IBA57)
- IL1RN (interleukin 1 receptor antagonist)
- IL2RG (interleukin 2 receptor subunit gamma)
- LIFR (LIF receptor subunit alpha)
- LPIN2 (lipin 2)
- MEFV (MEFV innate immunity regulator, pyrin)
- MVK (mevalonate kinase)
- NLRC4 (NLR family CARD domain containing 4)
- NLRP12 (NLR family pyrin domain containing 12)
- NLRP3 (NLR family pyrin domain containing 3)
- NOD2 (nucleotide binding oligomerization domain containing 2)
- NT5C2 (5'-nucleotidase, cytosolic II)
- NTRK1 (neurotrophic receptor tyrosine kinase 1)
- ORAI1 (ORAI calcium release-activated calcium modulator 1)
- PEX6 (peroxisomal biogenesis factor 6)
- PMP22 (peripheral myelin protein 22)
- POLD3 (DNA polymerase delta 3, accessory subunit)
- PSMB4 (proteasome 20S subunit beta 4)
- PSMB8 (proteasome 20S subunit beta 8)
- PSMB9 (proteasome 20S subunit beta 9)
- PTS (6-pyruvoyltetrahydropterin synthase)
- QDPR (quinoid dihydropteridine reductase)
- RNF168 (ring finger protein 168)
- SH3KBP1 (SH3 domain containing kinase binding protein 1)
- SLC12A3 (solute carrier family 12 member 3)
- SLC29A3 (solute carrier family 29 member 3)
- STIM1 (stromal interaction molecule 1)
- STXBP2 (syntaxin binding protein 2)
- TNF (tumor necrosis factor)
- TNFRSF1A (TNF receptor superfamily member 1A)
- VHLL (VHL like)
- XIAP (X-linked inhibitor of apoptosis)
- ZFHX2 (zinc finger homeobox 2)
